positive regulation of chromosome condensation (GO:1905821)
Mus musculus, miEAA, GO Annotations indirect mature

microRNAs (2):
mmu-miR-9-5p mmu-miR-124-3p
